Lycodichthys dearborni: curated Gene Ontology annotations
Source: UniProt-GOA
Evidence codes: ISS sequence or structural similarity

L-lactate dehydrogenase (NAD+) activity (molecular function, GO:0004459)
- ldha (L-lactate dehydrogenase A chain): enables, ISS
